Organism: Homo sapiens
Source: ChEA3 tissue library, skin
Content: genes co-expressed with the factor in samples of this tissue

Co-expressed genes (300):
MROH7, NDP, HLA-V, MC2R, HOXB13, RP11-578F21.4, DISP2, AGO2, POU2AF1, HMGB1P17, KCNJ6, ZNF585B, STUM, GNLY, SRRM4, FAM9A, PLCXD3, TRBV2, PDE10A, ADAP1, PKNOX2, RP11-814E24.1, RP11-483E23.2, ADGRF2P, NRN1,
KIR2DS3, GABRA2, TNR, BORCS8, CSMD1, IL17REL, LST1, DMRTC1, TRBV14, GSG1L, GRM2, BLK, RBM47, ARL10, AC019206.1, AC079753.4, SLC4A5, TARM1, MEIS2, FAM169BP, CCL17, SEPTIN7P2, MYLK3, BTBD19, SBK1,
FNIP2, TTLL5, AC079248.1, DBH, CLEC4G, GOLGA2P9, PPIAL4G, SCN2B, ALOX15, TRGV4, CD300E, SHISAL2A, HLA-F, SHANK1, KRT26, TMCO5B, HOOK3, RP11-844G16.1, FUT7, RASAL3, TRBJ1-1, RP11-692E14.1, PCSK5, UVSSA, MAB21L3,
TCF21, MYB, RNFT2, TNFRSF4, ACKR2, KCNK6, SH3BP2, CSTPP1, CDC42SE2, PARP11, FLRT2, HIPK1, RPS6KA5, KSR2, HYCC2, YTHDC1, ZBTB18, MAT2B, HK3, RNF149, PRKAA1, ABO, ANKRD30BL, ZC3H12D, CEP43,
TSPAN13, EXOSC6, SCART1, TTC7B, SPOCK2, FCGR2C, SIAH1, SRRM1, PCMTD1, CH507-9B2.9, PPP1R2, RABGAP1L, SLC22A3, LRIG2, CA13, KMT2E, SLC25A30, FCN1, CSF2RB, SLC35A3, PM20D2, GLB1L3, RAB14, FGD2, CD99P1,
GCH1, PSMD5, MAP4K5, RAB6A, CD1E, TMEM65, ZNF273, GABPB2, SLC22A5, LILRB5, ZNF431, ZNF224, RASA2, RREB1, BCL11B, PPP4R3A, TRBV1, ADGRF1, YTHDC2, COIL, ANKRD46, CLDN8, ZBTB43, MSL2, SIRPG,
OBI1, C9orf152, SLMAP, MOB1B, CLDND1, LRRC1, ADAM32, NDUFA5, ZC2HC1A, PCF11, XK, ACADL, AFF1, RP11-504P24.3, NPY1R, ZBTB25, SCLY, EIF4E, CD9, FAM153B, ZFP14, POLR2M, PLEKHA1, CLINT1, IGSF9,
CCL15-CCL14, CARD8, TRA2A, MTHFD2L, SNIP1, IKZF2, KMO, C20orf204, TAF1, CXCR4, SLFN12L, TOGARAM2, PDCD4, PGM5P2, CCDC152, FAM221A, MUC6, CFAP70, NHLRC2, SRSF2, FAM153A, FRK, RASSF9, TRAV35, KIF21A,
TRAV6, PREPL, IL33, VNN1, BTC, WDR87, CNOT6, MKRN1, ANKRD42, CLPX, ZNF677, PEX13, RALA, CCR4, ZNF548, ATP1B1, CPEB3, OARD1, CTDSPL2, USP6, SPN, SCD5, OTUD1, SPINK9, IL9R,
SMIM13, CD1A, ARHGEF35, NPTN, TSPAN8, REST, MYLK4, GLCCI1, MIPEPP2, DLG1, KPNA5, RAB1A, CDC37L1, LY75, IQANK1, UBP1, NEDD4, ASTN2, YPEL2, ATAD2B, TNFRSF13C, TNFRSF18, RABL2A, TMEM106B, CLCN3,
MIPOL1, L3MBTL4, CD2AP, IRAG2, NUPR1, INTU, CDK12, GIPC2, ZMAT1, FAM135A, SULT1B1, AFTPH, SEH1L, TMEM78, HNRNPH1, CFAP54, HPSE, KCTD18, NEBL, C11orf71, SPATA6L, KIAA1328, ADAMTSL3, NLRC3, ADAM28,
FBXW7, MCM9, ATXN3, MMD, ARHGAP15, YAF2, ZFAND6, NAB1, CNTD1, P2RY14, RP11-569G9.7, CASP8, RFFL, ALG13, NADK2, PI4K2B, MEAF6, ARPIN, FAM228B, CHPT1, SPAG16, ID4, ZNF19, TMEM168, FOXQ1

Transcription factor: MECOM (MDS1 and EVI1 complex locus)
